# KDM3B

Organism: Homo sapiens
Source: Harmonizome dataset Pathway Commons Protein-Protein Interactions
Set type: interacting protein
Association: protein-protein associations from low-throughput or high-throughput protein-protein interaction data
Measurement: association by data aggregation

lysine (K)-specific demethylase 3B.  (NCBI Entrez Gene Database, 51780)

Genes (24):
BCLAF1, CREBBP, ELAVL1, ESRRA, H3-4, H3C15, H3C2, MAP1S, MYL6, NCS1, NME1, PIN1, SPAG8, SRP68, SRRM1, SRRM2, SUMO2, THRAP3, UBC, USP18, USP41P, VCP, WWOX, ZNF512B

Link: http://www.ncbi.nlm.nih.gov/gene/51780
